PMC6459557-pbio.3000201.s012.xlsx-Sheet1-FOXD1 FOXD1
Homo sapiens, Enrichr library Rummagene transcription factors

Study: PMC6459557
Set type: gene sets mined from supplementary tables of open-access papers
Resource: https://rummagene.com/

Genes (467):
ABCA5 ADAM33 ADRB2 AFAP1L1 AFDN AIFM2 AKR1C1 AKR1C2 AKR1C3 AKR1C4 ALDH1A3 AMOT ANXA3 AOX1 APOC1 ARHGAP11A ARID3B ARMCX2 ARMCX5-GPRASP2 ARPIN ARSI ARTN ATAD2 ATAD5 ATOH8
ATP2A3 AVPI1 B3GNT9 BACE2 BARD1 BATF3 BCL2 BCL2L11 BIRC5 BMAL2 BRCA2 BST1 BUB1B C1QL4 C1QTNF2 CACNG6 CAD CADM1 CALY CASP4 CASP5 CAVIN2 CAVIN3 CBR1 CBX2
CCBE1 CCDC85C CCNA2 CCNB2 CD24 CD55 CD9 CDC20 CDC6 CDC7 CDCA3 CDCA5 CDCA7 CDCA7L CDCA8 CDK1 CDKN1C CELF2 CENPA CENPF CENPI CENPK CENPM CENPW CEP152
CEP55 CEP72 CEP78 CFAP20DC CFLAR CGN CGNL1 CIP2A CKAP2L CNTN1 CNTRL COL12A1 CORO2B CTHRC1 CTSL CTSV CXCL12 CYP2S1 DAPK2 DBF4 DECR1 DEK DEPDC1B DGCR6 DGCR6L
DIAPH3 DIRAS2 DLX1 DLX2 DLX5 DMC1 DNAJC15 DNER DSC3 DSCAM DUT E2F2 ECT2 EGR1 ELOVL2 ENOX1 EPB41 EPOP EPS8L2 ERCC6L ETS1 EVC2 EXO1 EZH2 EZR
F10 FAM110A FAM162B FANCD2 FANCE FAP FBN2 FBXO43 FBXO5 FGF5 FGFR4 FHOD3 FKBP11 FKBP5 FMNL1 FOS FOSB FOXRED2 FRZB FZD4 FZD6 G0S2 GABRQ GADD45B GAL3ST3
GANC GAREM2 GAS1 GAS2L3 GBX2 GCNT1 GEM GFRA1 GINS1 GINS3 GIPC3 GNAZ GNGT2 GPRASP1 GPRASP2 GPRC5B GPSM3 GSDMD H2AZ1 H2AZ2 HAS2 HHIP HHIPL1 HIC1 HMGB1
HMGN2 HMMR HOXA2 HOXA3 HOXB2 HOXB3 HOXB4 HROB HTRA3 HYLS1 ID2 IGFBP3 IGFBP5 IL6R INCENP IQGAP3 IQSEC3 IRF6 IRS2 IRX2 ITGA6 ITGA7 ITGB4 ITGB8 JADE1
KAZN KCNA6 KCNK1 KCNK6 KCTD8 KHDC1 KHDC1L KIF14 KIF15 KIF18A KIF18B KIF20B KIF23 KIF2C KISS1 KLF5 KLHL14 KNL1 KNTC1 KRT19 KRT7 KRT81 LIG1 LITAF LMCD1
LMNB1 LMNB2 LMO4 LOXL3 LOXL4 LRRC15 LRRK1 LYL1 MAB21L1 MACROH2A2 MAOA MAP3K9 MCCC2 MCM2 MCM3 MCM4 MCM5 MCM7 ME3 MEGF6 MEX3B MGMT MND1 MOCOS MRGPRF
MSX1 MT1X MT2A MYBL2 NAPRT NASP NBEAL2 NCAPD2 NCAPD3 NCAPG NDC1 NDC80 NDE1 NEFH NEIL3 NETO2 NEURL1B NFASC NHERF1 NIBAN1 NKX6-1 NLRX1 NOD1 NPAS2 NPR3
NRGN NSD2 NTNG1 NUDT19 NUF2 NUP107 NUSAP1 ORC1 OSR1 OTUD1 PAIP2B PALM3 PARP12 PARP14 PARPBP PARVB PASK PAX3 PAX8 PCDH18 PCDHGB5 PCSK6 PDE10A PDLIM1 PHF19
PIM1 PIMREG PKMYT1 PKN3 PKP4 PLAAT3 PLK4 PM20D2 PNMA2 POC1A PODXL POLA1 POLQ POU3F3 PPL PPP1R13L PPP1R14A PPP2R3A PRDM1 PRDM16 PRDM8 PRKG1 PROSER2 PRR11 PRSS12
PSD4 PSMC3IP PSRC1 PTER PTGER1 PTGR2 PXMP4 RAD50 RAD51AP1 RAMP2 RBL1 RBP1 RCN3 RCOR2 RECQL4 RFC2 RFX2 RFX8 RGS11 RMI2 ROBO4 RPP25 RPS6KA1 RRM1 RRM2
RSPH9 RTL8A RTL8B RTL8C RUNX1T1 S100A6 S1PR1 SCARA3 SCG5 SECTM1 SERPINB1 SERPINB2 SETDB2 SFMBT1 SFMBT2 SGO1 SGO2 SH3RF3 SHOX2 SIGLEC15 SKA1 SKA3 SLC38A5 SLFN11 SLFN13
SLIT3 SLITRK5 SMC2 SMC3 SMOC1 SNAI1 SNCAIP SORCS2 SPAG1 SPC24 SPINT2 SPTBN2 ST6GAL2 ST6GALNAC5 ST8SIA1 STARD8 STAT5A STEAP1 STEAP1B STIL STMN1 STOM STRA6 STRIP2 STX11
SYDE2 SYNE2 TACC3 TBX3 TBXA2R TCIRG1 TEAD4 TEDC2 TENT5B TFAP4 TGM2 THBD THEMIS2 THSD1 TIMELESS TINAGL1 TJP1 TK1 TLE1 TLL1 TMCC3 TMEM119 TMEM132D TMEM204 TMEM255A
TMEM88 TMPO TNNI3 TOP2A TRAIP TRIM14 TRIM47 TRIM59 TRIM7 TRIP13 TROAP TRPM2 TSPOAP1 TTK TXNRD2 UBE2C UBE2T UCP2 UHRF1 UPP1 USP1 USP43 VEGFA VILL VSNL1
WWC1 YPEL1 ZBTB38 ZC3HAV1L ZFP82 ZNF267 ZNF367 ZNF486 ZNF506 ZNF679 ZNF722 ZNF735 ZNF836 ZNF841 ZNRF2 ZWINT ZYG11A
